GALNS (Homo sapiens): relations recorded in MSigDB transcription factor motif sets

GALNS has its expression controlled by FOXA1; JUN; MAFG; MAZ; NFE2; NFE2L1; NFE2L2; SP1.